tyraminergic neuron
Drosophila melanogaster, Alliance of Genome Resources curated wild-type expression

Any neuron (FBbt:00005106) that is capable of some tyramine secretion, neurotransmission (GO:0061546).

Identifier: FBbt:00100397
Parent terms: is a aminergic neuron
Child terms with annotated genes: adult tyraminergic neuron (2); larval tyraminergic neuron (22)

Genes expressed here (1):
- Tdc2 (Tyrosine decarboxylase 2): (adult stage, in situ reporter) PMID:20967276; (third instar larval stage, in situ reporter) PMID:24204935; 1 more

Further genes annotated to more specific terms (22):
Vmat, exex, sNPF-R, CCHa1-R, dmrt99B, lov, GluRIA, Vsx1, zld, cas, tup, zfh1, fd59A, futsch, Octbeta1R, GlcAT-P, VGlut, Tbh, vg, elav, SNF4Agamma, sd
